microRNA set: FHF complex (GO:0070695)
Species: Mus musculus
Database: miEAA, GO Annotations indirect mature

microRNAs (13):
- mmu-miR-10a-5p
- mmu-miR-10b-5p
- mmu-miR-181a-5p
- mmu-miR-3067-5p
- mmu-miR-324-3p
- mmu-miR-329-3p
- mmu-miR-342-3p
- mmu-miR-362-3p
- mmu-miR-377-3p
- mmu-miR-466f-3p
- mmu-miR-466i-3p
- mmu-miR-466m-3p
- mmu-miR-466o-3p
